PMC5055179-CAM4-5-2522-s008.xlsx-S1-Supplementary Table S1 Properties Of Genes Upregulated By MBD-TET1-CDwt TET1
Homo sapiens, Enrichr library Rummagene transcription factors

Study: PMC5055179
Set type: gene sets mined from supplementary tables of open-access papers
Resource: https://rummagene.com/

Genes (68):
- ACKR3 (atypical chemokine receptor 3)
- AQP12A (aquaporin 12A)
- AQP12B (aquaporin 12B)
- CCDC169-SOHLH2 (CCDC169-SOHLH2 readthrough)
- COL2A1 (collagen type II alpha 1 chain)
- CRABP1 (cellular retinoic acid binding protein 1)
- CT45A1 (cancer/testis antigen family 45 member A1)
- CT45A10 (cancer/testis antigen family 45 member A10)
- CT45A2 (cancer/testis antigen family 45 member A2)
- CT45A3 (cancer/testis antigen family 45 member A3)
- CT45A5 (cancer/testis antigen family 45 member A5)
- CT45A6 (cancer/testis antigen family 45 member A6)
- CT45A7 (cancer/testis antigen family 45 member A7)
- CT45A8 (cancer/testis antigen family 45 member A8)
- CT45A9 (cancer/testis antigen family 45 member A9)
- CTCFL (CCCTC-binding factor like)
- CYP1B1 (cytochrome P450 family 1 subfamily B member 1)
- DDX43 (DEAD-box helicase 43)
- DMRTB1 (DMRT like family B with proline rich C-terminal 1)
- DUSP23 (dual specificity phosphatase 23)
- ECHDC2 (enoyl-CoA hydratase domain containing 2)
- EFS (embryonal Fyn-associated substrate)
- GPAT2 (glycerol-3-phosphate acyltransferase 2, mitochondrial)
- GSTT2 (glutathione S-transferase theta 2 (gene/pseudogene))
- GSTT2B (glutathione S-transferase theta 2B)
- GTSF1 (gametocyte specific factor 1)
- H1-1 (H1.1 linker histone, cluster member)
- HORMAD1 (HORMA domain containing 1)
- HPDL (4-hydroxyphenylpyruvate dioxygenase like)
- HSPA1A (heat shock protein family A (Hsp70) member 1A)
- ICAM2 (intercellular adhesion molecule 2)
- IRF7 (interferon regulatory factor 7)
- KCNE4 (potassium voltage-gated channel subfamily E regulatory subunit 4)
- KLHDC9 (kelch domain containing 9)
- KRT19 (keratin 19)
- KRTCAP3 (keratinocyte associated protein 3)
- MAGEA1 (MAGE family member A1)
- MAGEA10 (MAGE family member A10)
- MAGEA11 (MAGE family member A11)
- MAGEA12 (MAGE family member A12)
- MAGEA2 (MAGE family member A2)
- MAGEA2B (MAGE family member A2B)
- MAGEA3 (MAGE family member A3)
- MAGEA4 (MAGE family member A4)
- MAGEA6 (MAGE family member A6)
- MAGEA8 (MAGE family member A8)
- MAGEA9 (MAGE family member A9)
- MAGEA9B (MAGE family member A9B)
- MEIOC (meiosis specific with coiled-coil domain)
- MEST (mesoderm specific transcript)
- MLH1 (mutL homolog 1)
- MOV10L1 (Mov10 like RNA helicase 1)
- MT1X (metallothionein 1X)
- MT2A (metallothionein 2A)
- NEFH (neurofilament heavy chain)
- NPW (neuropeptide W)
- OBP2A (odorant binding protein 2A)
- OBP2B (odorant binding protein 2B)
- OPLAH (5-oxoprolinase, ATP-hydrolysing)
- PLP2 (proteolipid protein 2)
- PRRX2 (paired related homeobox 2)
- PRSS21 (serine protease 21)
- RBP7 (retinol binding protein 7)
- RIOX1 (ribosomal oxygenase 1)
- SOHLH2 (spermatogenesis and oogenesis specific basic helix-loop-helix 2)
- SOX17 (SRY-box transcription factor 17)
- TCF15 (transcription factor 15)
- TDRD9 (tudor domain containing 9)
